Relations of Homo sapiens NUFIP1 in curated interaction databases, through Pathway Commons

NUFIP1 interacts with ABAT (BioGRID) [PMID 33961781]; ADD2 (IntAct/BioGRID) [PMID 26186194, 28514442, 33961781]; AMPH (BioGRID) [PMID 26186194, 33961781]; ANK2 (IntAct/BioGRID) [PMID 26186194, 28514442, 33961781]; ATP2B2 (IntAct/BioGRID) [PMID 26186194, 28514442, 33961781]; ATP4A (IntAct/BioGRID) [PMID 26186194, 28514442, 33961781]; ATP6V0A1 (BioGRID) [PMID 26186194]; ATP6V1C1 (IntAct/BioGRID) [PMID 28514442]; BIN1 (IntAct/BioGRID) [PMID 26186194, 28514442, 33961781]; BRCA1 (BIND/BioGRID/HPRD) [PMID 15107825]; BRD1 (BioGRID) [PMID 31753913]; CADM2 (BioGRID) [PMID 26186194]; CALB2 (IntAct/BioGRID) [PMID 26186194, 28514442, 33961781]; CAMK2A (IntAct/BioGRID) [PMID 26186194, 28514442, 33961781]; CAMK2B (IntAct/BioGRID) [PMID 26186194, 28514442, 33961781]; CAMKV (IntAct/BioGRID) [PMID 26186194, 28514442, 33961781]; CBX6 (BioGRID) [PMID 33961781]; CCNT1 (BIND/BioGRID/HPRD) [PMID 15107825]; CDH13 (IntAct/BioGRID) [PMID 26186194, 28514442]; CDK9 (BioGRID) [PMID 15107825]; CHIC1 (BioGRID) [PMID 33961781]; CLSTN1 (BioGRID) [PMID 33961781]; CNTN1 (IntAct/BioGRID) [PMID 26186194, 28514442, 33961781]; CPE (IntAct/BioGRID) [PMID 26186194, 28514442]; CRMP1 (IntAct/BioGRID) [PMID 26186194, 28514442, 33961781].
NUFIP1 interacts with CYRIB (IntAct/BioGRID) [PMID 26186194, 28514442]; DCLK1 (IntAct/BioGRID) [PMID 26186194, 28514442, 33961781]; DCX (IntAct/BioGRID) [PMID 26186194, 28514442, 33961781]; DDRGK1 (BioGRID) [PMID 32807901]; DDX20 (BioGRID) [PMID 26275778]; DNM1 (IntAct/BioGRID) [PMID 26186194, 28514442, 33961781]; DNM1L (IntAct/BioGRID) [PMID 26186194, 28514442, 33961781]; DNM3 (BioGRID) [PMID 26186194]; DPYSL2 (IntAct/BioGRID) [PMID 26186194, 28514442, 33961781]; DPYSL3 (IntAct/BioGRID) [PMID 26186194, 28514442, 33961781]; DPYSL4 (BioGRID) [PMID 26186194]; DPYSL5 (IntAct/BioGRID) [PMID 26186194, 28514442, 33961781]; EDIL3 (IntAct/BioGRID) [PMID 26186194, 28514442, 33961781]; EEF1A2 (BioGRID) [PMID 26186194, 33961781]; EPB41L1 (IntAct/BioGRID) [PMID 26186194, 28514442, 33961781]; ESR2 (BioGRID) [PMID 29509190]; FMR1 (BioGRID/HPRD) [PMID 10556305, 12837692]; GEMIN2 (BioGRID) [PMID 26275778]; GEMIN4 (BioGRID) [PMID 26275778]; GEMIN6 (BioGRID) [PMID 26275778]; GLS (IntAct/BioGRID) [PMID 26186194, 28514442]; GNA11 (BioGRID) [PMID 26186194]; GNAO1 (IntAct/BioGRID) [PMID 26186194, 28514442, 33961781]; GNAQ (IntAct/BioGRID) [PMID 26186194, 28514442]; GNAZ (IntAct/BioGRID) [PMID 26186194, 28514442, 33961781].
NUFIP1 interacts with GNG2 (IntAct/BioGRID) [PMID 26186194, 28514442, 33961781]; GNG7 (IntAct/BioGRID) [PMID 28514442]; GPATCH4 (IntAct/BioGRID) [PMID 28514442, 33961781]; GPD2 (IntAct/BioGRID) [PMID 26186194, 28514442]; GPM6A (IntAct/BioGRID) [PMID 26186194, 28514442, 33961781]; GPM6B (IntAct/BioGRID) [PMID 26186194, 28514442, 33961781]; GRIA2 (IntAct/BioGRID) [PMID 26186194, 28514442, 33961781]; GSK3B (BioGRID) [PMID 26186194]; H1-5 (IntAct/BioGRID) [PMID 26186194, 28514442, 33961781]; H2BC13 (IntAct/BioGRID) [PMID 26186194, 28514442, 33961781]; HBA1 (IntAct/BioGRID) [PMID 26186194, 28514442]; HBA2 (IntAct/BioGRID) [PMID 26186194, 28514442]; HBD (BioGRID) [PMID 26186194]; HNF4A (BIND) [PMID 14988562]; HPCA (IntAct/BioGRID) [PMID 26186194, 28514442, 33961781]; HPCAL4 (IntAct/BioGRID) [PMID 26186194, 28514442, 33961781]; KLF6 (BioGRID) [PMID 17636026]; L1CAM (IntAct/BioGRID) [PMID 26186194, 28514442, 33961781]; MACROH2A2 (IntAct/BioGRID) [PMID 26186194, 28514442, 33961781]; MAP1A (IntAct/BioGRID) [PMID 28514442, 33961781]; MAP1LC3B2 (IntAct/BioGRID) [PMID 26186194, 28514442]; MAP2 (IntAct/BioGRID) [PMID 26186194, 28514442, 33961781]; MAP2K1 (IntAct/BioGRID) [PMID 26186194, 28514442, 33961781]; MAPRE3 (IntAct/BioGRID) [PMID 28514442, 33961781]; MAPT (IntAct/BioGRID) [PMID 26186194, 28514442, 33961781].
NUFIP1 interacts with MAX (BIND) [PMID 12808131]; MYC (BIND) [PMID 12808131]; NAPB (IntAct/BioGRID) [PMID 26186194, 28514442, 33961781]; NAPG (BioGRID) [PMID 33961781]; NCALD (IntAct/BioGRID) [PMID 26186194, 28514442, 33961781]; NCAM1 (IntAct/BioGRID) [PMID 26186194, 28514442, 33961781]; NCS1 (BioGRID) [PMID 26186194, 33961781]; NDRG4 (IntAct/BioGRID) [PMID 26186194, 28514442, 33961781]; NOP2 (BioGRID) [PMID 33961781]; NOP56 (IntAct) [PMID 17636026]; NOP58 (IntAct/BioGRID) [PMID 17636026, 25404746, 35271311]; NTM (IntAct/BioGRID) [PMID 26186194, 28514442, 33961781]; NXF2 (IntAct/BioGRID) [PMID 28514442, 33961781]; NXF2B (IntAct/BioGRID) [PMID 28514442, 33961781]; OASL (BioGRID) [PMID 33961781]; OGT (BioGRID) [PMID 32994395]; PDE2A (IntAct/BioGRID) [PMID 26186194, 28514442, 33961781]; PLXNA2 (IntAct/BioGRID) [PMID 26186194, 28514442]; PPAN (IntAct/BioGRID) [PMID 28514442]; PPP1R15A (IntAct) [PMID 29109149]; PPP3R1 (IntAct/BioGRID) [PMID 28514442, 33961781]; PRKAR2B (IntAct/BioGRID) [PMID 28514442, 33961781]; PRNP (BioGRID) [PMID 36543142]; PRPF19 (BioGRID) [PMID 29395067]; PRPF31 (BioGRID) [PMID 26275778].
NUFIP1 interacts with RAB14 (BioGRID) [PMID 26186194, 33961781]; RAB3A (IntAct/BioGRID) [PMID 26186194, 28514442, 33961781]; RAB3B (IntAct/BioGRID) [PMID 26186194, 28514442]; RAB5B (IntAct/BioGRID) [PMID 26186194, 28514442, 33961781]; RAB6B (IntAct/BioGRID) [PMID 26186194, 28514442, 33961781]; RBM4B (IntAct/BioGRID) [PMID 26186194, 28514442, 33961781]; RBMS2 (BioGRID) [PMID 33961781]; RNU4-1 (BioGRID) [PMID 26275778]; RPL13 (IntAct/BioGRID) [PMID 28514442]; RSBN1 (IntAct/BioGRID) [PMID 28514442]; RUVBL1 (IntAct/BioGRID) [PMID 17636026, 25404746, 28514442, 33961781]; RUVBL2 (BioGRID) [PMID 17636026, 25404746, 35271311]; SCAMP5 (BioGRID) [PMID 26186194]; SEPTIN3 (BioGRID) [PMID 33961781]; SFXN3 (IntAct/BioGRID) [PMID 26186194, 28514442]; SLC12A5 (IntAct/BioGRID) [PMID 26186194, 28514442, 33961781]; SMN1 (BioGRID) [PMID 26275778]; SMN2 (BioGRID) [PMID 26275778]; SNAP25 (IntAct/BioGRID) [PMID 26186194, 28514442, 33961781]; SNAP91 (IntAct/BioGRID) [PMID 26186194, 28514442, 33961781]; SNCA (BioGRID) [PMID 26186194, 33961781]; SNCB (IntAct/BioGRID) [PMID 26186194, 28514442, 33961781]; SNRNP40 (BioGRID) [PMID 37689310]; SNU13 (IntAct/BioGRID) [PMID 17636026, 24234454, 25404746, 27594683]; SPANXN2 (BioGRID) [PMID 33961781].
NUFIP1 interacts with SRCIN1 (IntAct/BioGRID) [PMID 26186194, 28514442, 33961781]; STX1A (IntAct/BioGRID) [PMID 26186194, 28514442, 33961781]; STX1B (IntAct/BioGRID) [PMID 26186194, 28514442, 33961781]; STXBP1 (IntAct/BioGRID) [PMID 26186194, 28514442, 33961781]; SYN1 (IntAct/BioGRID) [PMID 26186194, 28514442, 33961781]; SYP (IntAct/BioGRID) [PMID 26186194, 28514442, 33961781]; SYT1 (IntAct/BioGRID) [PMID 26186194, 28514442, 33961781]; TAF9 (BioGRID) [PMID 17636026]; TRIM2 (IntAct/BioGRID) [PMID 26186194, 28514442, 33961781]; TTC3 (IntAct) [PMID 35914814]; VAMP2 (BioGRID) [PMID 26186194]; VSNL1 (IntAct/BioGRID) [PMID 26186194, 28514442, 33961781]; XPO1 (BioGRID) [PMID 26673895]; YWHAZ (IntAct) [PMID 15161933]; ZCCHC10 (BioGRID) [PMID 33961781]; ZNF324B (IntAct/BioGRID) [PMID 28514442, 33961781]; ZNHIT3 (IntAct/BioGRID) [PMID 25170085, 25404746, 26186194, 27594683, 28514442, 28561026 and 2 more]; ZNHIT6 (IntAct/BioGRID) [PMID 17636026, 25404746, 33961781].